microRNA set: hemoglobin biosynthetic process (GO:0042541)
Species: Mus musculus
Database: miEAA, GO Annotations indirect mature

microRNAs (17):
- mmu-miR-5101
- mmu-miR-144-3p
- mmu-miR-190a-5p
- mmu-miR-503-5p
- mmu-miR-30a-5p
- mmu-miR-101b-3p
- mmu-miR-107-3p
- mmu-miR-31-5p
- mmu-miR-17-3p
- mmu-miR-1264-3p
- mmu-miR-106a-5p
- mmu-miR-199a-5p
- mmu-miR-129-5p
- mmu-miR-122-5p
- mmu-miR-210-3p
- mmu-miR-101a-3p
- mmu-miR-20b-5p
